Organism: Homo sapiens
Source: Harmonizome dataset GO Biological Process Annotations 2025
Set type: biological process
Association: gene-biological process associations from curated gene annotations
Measurement: association by literature curation

Genes (15):
- CAMSAP3 (calmodulin regulated spectrin associated protein family member 3)
- CDC42 (cell division cycle 42)
- EZR (ezrin)
- MSN (moesin)
- MYO9A (myosin IXA)
- NHERF1 (NHERF family PDZ scaffold protein 1)
- OPHN1 (oligophrenin 1)
- RAB10 (RAB10, member RAS oncogene family)
- RAP2A (RAP2A, member of RAS oncogene family)
- RHOA (ras homolog family member A)
- SCRIB (scribble planar cell polarity protein)
- SH3BP1 (SH3 domain binding protein 1)
- SYNE4 (spectrin repeat containing nuclear envelope family member 4)
- YAP1 (Yes1 associated transcriptional regulator)
- ZDHHC7 (zDHHC palmitoyltransferase 7)

Set: polarized epithelial cell differentiation
The process in which a relatively unspecialized cell acquires specialized features of a polarized epithelial cell. The polarized epithelial cell can be any of the cells within an epithelium where the epithelial sheet is oriented with respect to the planar axis. (Gene Ontology, GO_0030859)
Link: http://amigo.geneontology.org/amigo/term/GO:0030859
